PMC8639438-41388 2021 1938 MOESM3 ESM.xlsx-ZNF545 Unique-Gene Name ZFP82
Homo sapiens, Enrichr library Rummagene transcription factors

Study: PMC8639438
Set type: gene sets mined from supplementary tables of open-access papers
Resource: https://rummagene.com/

Genes (29):
ASAP2, CPSF6, DDX21, DHX9, EBNA1BP2, EIF4A1, EWSR1, HNRNPA3, HNRNPK, HNRNPU, HSP90AB1, HSP90AB3P, NONO, NOP2, NOP58, PKM, PPP1R10, RPL13, RPL39, RPL6, RPS8, SLC39A7, SNRPF, SYNCRIP, TRIM28,
TUBB2A, TUBB2B, XRCC6, ZFP82
